slitrk2
Danio rerio, FishEnrichr library GO Biological Process 2018

Set type: genes annotated to a Gene Ontology biological process

Genes (49):
anos1a, arnt2, ascc1, boc, ccdc80l1, cln3, clns1a, cnr1, col2a1a, cxcr4b, dcc, dusp26, efna3b, efna5a, elp3, ephb3a, fam53b, grna, grnb, her4.1, kif5aa, kif5ab, lamc1, map1aa, map1ab,
map1b, mfn2, mycbp2, ngfra, ngfrb, notch3, nrp1a, nrp2b, plxna3, plxna4, plxnb1a, plxnb1b, si:dkey-246i14, slc33a1, slit1a, slit1b, slitrk1, slitrk3a, slitrk3b, slitrk6, spg11, tenm4, tmem59l, trarg1a
